hsa-miR-378g
Homo sapiens, ENCORI (starBase), predicted sites supported by Argonaute CLIP-seq

Targets (1325):
YDJC, PPP1R12B, PSD3, CX3CL1, PLAC8, NHSL1, EIF2AK2, RAE1, MBP, ATN1, IBA57, NR1H2, CCSAP, ARFGAP2, PHC2, ITPKB, MLX, MRPL43, GNA12, PTPRE, MAP4K2, TGIF2, ZNF592, LMO4, ELP5,
DIAPH1, EN2, NT5DC2, PNMA6A, MICAL3, AL513165.2, LRPAP1, CDC42SE1, NDUFS1, AKAP13, TRIM59, SACK1G, AP002748.5, ATP6V1A, PRMT6, BUB3, SNRPD1, MARCKSL1, SNAP47, ITSN1, GOLM2, LEMD2, GOLGA5, POLR2M, DGCR2,
IPO13, FHIP2B, GRSF1, MKI67, CEP104, EMC4, RRAGC, DAD1, STEEP1, TMEM222, LLGL1, FAM13A, MAGI3, GOLM1, RRM2, SIK2, CEMIP2, XTBD1, IER5L, CDK17, CD200, JMJD8, KCNC4, EVI5, CEACAM1,
METTL2A, SARM1, DCTN5, G6PD, AUTS2, LIN7C, CDH5, TMEM120B, MAPK3, ARAF, MDM2, ZNF3, TEAD1, LMAN2, EPC1, ACBD5, AMOTL1, ARF6, ADNP2, TMEM33, POU2AF1, GATD1, MAP2K4, OPLAH, ABCA1,
GLI3, FANCA, ETV6, FLNA, STRIP1, SFSWAP, CALM1, BBC3, MGLL, KDM6B, FAM222B, HELZ, ACTR1A, RUNX3, SIK1, ZBTB7A, IRF2BP1, NFE2L2, SSH2, BTRC, RPRD1A, AL138752.2, CD68, NPLOC4, PABPC3,
DPH3, MRAS, CAD, MED24, FOXK1, MRRF, ATP2B2, GATA2, AIRIM, CD83, NF2, NTRK2, PCDHGA5, CYB561A3, CYB5B, ASAP2, AP1B1, CNTROB, HIF1AN, PTAR1, DAG1, SLC67A2, GUCD1, CCDC28A, SCN5A,
FURIN, SHPK, MGRN1, PLAGL1, BBS1, AURKB, SYVN1, TCHP, DYNLL2, ATP5F1A, SNX27, DPYSL5, MRPS7, CAPRIN1, LRRTM3, KIAA1191, GIGYF1, ACER3, AL049844.1, DBNDD1, RTN4, ATG12, KLK4, AK4, RAF1,
ARL2BP, COLGALT1, BARD1, MRPS16, KCTD2, RNF24, MTCL2, NAA60, ZFX, CDIP1, PRPF19, RBBP4, MTCH1, PMF1, SPARC, DFFA, GALNT10, CPNE2, SNX29, NT5DC3, MGAT4A, MANEAL, ATF7, COL5A1, TOMM40,
CDC25B, GPR27, ZNF445, DCAF7, ZFAND3, PLAT, BIRC5, APPBP2, ARHGAP35, DNAJC3, SNX1, N4BP1, RBMS2, LONRF2, GDA, TNFSF9, SP1, NF1, COX15, COG8, RBFOX2, JADE2, SUCO, ZNF319, CASC3,
VMA21, VAPB, PCDHGA7, SNX8, CPD, MEF2A, PHETA1, ALG8, ERBIN, TMEM151A, CLCC1, NUDT19, GSK3A, PSMD4, NCOA7, SNRNP70, NME3, HNRNPD, SKA2, ZNHIT6, GINS3, POGK, DIDO1, SLC23A2, MID1,
LDLRAD2, HECA, ZNF468, IL6ST, RAPGEFL1, VEGFB, SETD7, CORO1B, CXCL12, LARP1, FAHD2A, FBXL7, DGKD, SCD5, ZDHHC11, RNF125, TP53, RBL2, SPTAN1, TGOLN2, SPC24, PHF2, NISCH, ABCF2, ZNF772,
UBE2W, RHOF, SLC3A2, EXOC7, NECTIN2, SPECC1L, PPME1, ALDH3B2, MECP2, WDR62, ERGIC2, PNKD, TTC19, SHISAL1, NXF1, OLR1, RPUSD4, SEC14L1, TPI1, KNOP1, USP42, ZNF891, VSTM2A, SGPL1, CASP8,
PCDHGC3, DERPC, ZFYVE26, NCOR1, NFATC2IP, CLIP2, AGAP3, ATP7B, C1orf198, SYN2, PCDHGC5, FBXO21, PMM2, HIP1, ZNF562, ARL6IP4, AMDHD2, UBTF, ZNF76, SEPTIN9, GOLGB1, TJAP1, KIAA1143, NUFIP2, NOTCH3,
OPA3, POM121, ZNF652, SH3PXD2B, ZDHHC9, LDLR, CEBPZOS, SPTLC2, RGS16, PSMB2, EIF4G1, RAI1, GFAP, SMIM3, FLVCR1, CAVIN1, TIMP1, LSM12, FBL, ZCCHC3, SFXN5, PELI3, PLPPR2, PCDHGB6, SLC35A4,
CHDH, GFOD1, CYB5R5, TTLL4, TFE3, LRRC32, USF1, AC087721.2, UBE2J2, DMWD, ALDH1A2, TCF4, EIF4EBP2, INPP5D, ADCY2, SMOC1, BACH2, NUSAP1, HPCAL4, SEC31B, C2orf69, AGO1, HERC1, AEN, TAF8,
ZBTB34, CTDSP2, EMP2, TMEM214, CTAG2, ZFHX2, FZD4, AHCYL1, ZC3HAV1L, CDCA5, PIK3CD, AHI1, FBXL20, TIMP3, LMNB2, LAMTOR3, SCAMP2, SERPINE1, ESRRA, PLEKHG3, OXSR1, KLHL7, ZBTB4, H6PD, P3H2,
INTS2, SEC22A, TBC1D13, GOLPH3L, DNHD1, NCR3LG1, APC, JMY, KMT2A, ZBTB46, SLC46A1, PPP6R2, RLIM, AL162417.1, SRPRA, RNF144A, ASPH, CYP2R1, AC002310.4, BMF, USP8, EPOR, ZNF260, LUZP1, ARB2A,
PRCC, ATRAID, MNT, SDC1, MLEC, KLHL24, DBF4B, POLR1A, CHTF8, AFF3, CALU, UNC119B, FSTL3, C1orf115, TANC1, PCDHGA8, LHFPL2, ABL1, RASL10B, SMARCD2, TUBGCP5, POMGNT1, ZNF263, CYTH3, PCDHGA2,
CCNK, THRAP3, IRGQ, GLTP, FNDC3A, SYNPO, MARK2, ZFHX3, OGFOD3, LPIN3, CIAPIN1, EMC10, ARNT2, AGAP2, CPNE3, THBS1, LTAP1, ALG1, URM1, USP11, NACC1, CRKL, RGMB, VCL, RPL28,
NUDT5, PLPP6, ZDHHC18, CD109, IQSEC2, EREG, ACACA, CBL, FOSL1, ZNF783, PBXIP1, NFIX, PPM1F, RNF166, SEMA4F, BLTP3A, GRAMD1B, MAP2K3, POLA2, EIF1, RAPGEF1, TPM3, CTSD, DBNL, PPIP5K2,
FASN, DLGAP4, AAMP, PPP1R16B, SCD, ZNF587, FKBP8, AMMECR1, PCDHGA9, PIEZO1, TANC2, AC009779.3, OBSL1, RETREG3, ZMAT3, POLR1C, HOOK3, ERO1A, PHF12, HACD2, VPS51, CCDC137, C11orf24, CTDSP1, EEF2K,
RTL6, MAST3, DEPDC5, TINAGL1, PRMT2IP, RAB5A, VKORC1L1, DIP2B, PSPH, AFG3L2, RNF144B, AGFG2, GON4L, SMIM12, DHCR7, RALGPS2, BCL2L2, CD99, HAPSTR1, HP1BP3, SIKE1, ARL10, ZNF410, NUMBL, MYBBP1A,
OAZ2, NUP98, CDHR1, FAM174C, BCAR1, CHMP1B, DDX6, BCL9L, NSMF, RO60, FOXRED2, BRPF3, MAP7D1, GRB10, CHSY1, GFPT1, LARS2, AMZ2, RPS6KA4, BCL9, RAB11FIP3, PHYHIP, SC5D, CBX6, RUSF1,
DPH2, CYB5R3, MRI1, ADM2, GSPT1, ZFHX4, PTEN, KITLG, PSME4, PIM2, SLC25A32, KMT2D, MYO18A, NHLRC2, FOXJ2, RBM28, COPS5, PDGFC, GJC1, PXMP4, MGAT5, UBALD2, HDAC7, PPP6C, PVR,
TCIRG1, PIAS4, KIF1C, RFX1, GABPB2, ZNF362, CRCP, CPTP, GABARAPL1, GPR107, RBM26, UEVLD, RAB4A, ANKRD11, METTL2B, PKD2, TXN2, REV3L, CHMP6, MEF2D, SMG6, ENPP4, PCDHGA4, TSPAN14, ROBO4,
CANT1, TNRC6B, OSR2, TNFRSF10D, PPP4R1, LRRC8A, ZNF74, SAPCD2, MRPL10, KIF13A, CORO1C, SLC17A5, UBE2N, NEBL, RPL14, ERBB3, VPS36, PAFAH1B2, SREBF1, TOLLIP, PYCR1, CCNC, IFRD1, SPOUT1, STOML1,
TRNP1, CNTN2, TMEM45B, COL2A1, CRTAP, CAPN15, RNF217, CDS2, WARS1, DMBX1, EGFR, TLN1, UBC, ODF2, TRAM2, UNK, CENPV, PHF19, FBXL19, PGPEP1, AAK1, SLC1A4, KDM2A, CYP26B1, KPNA4,
NLGN2, RSBN1, IER2, HSPG2, POLL, PHB2, NDRG4, FRMD8, HECTD3, SLC26A2, PRDX6, CLCN7, CHMP3, UBE2L3, TOMM5, SAMD10, IPO5, MRPS27, GPI, XXYLT1, TMEM127, DCTN3, CHST10, TPP1, CGGBP1,
KLHL21, MAPKAPK3, PROSER3, SLC30A6, VASH1, SYT11, SLC25A23, PRKACA, ARID1A, AKAP12, BMP1, PUM1, CLPS, SRGAP1, ATP2A2, PDE7A, CIZ1, PCDHGA11, RRAGD, ACTN1, CAPNS1, NHSL3, ACOX1, RALGDS, WNT9A,
SHCBP1, CHRAC1, C2orf68, YKT6, FOXJ3, FAM168B, MPRIP, TMEM170A, CDC7, WBP1L, ZC3HAV1, PACS1, KCTD15, STK26, GAA, NTN1, ZKSCAN8, NAPB, CLDN11, LYPLA1, SMU1, SLC52A2, TFDP2, MAPRE2, ZER1,
VPS37B, TOR1B, TUB, YAP1, RFWD3, KAT2A, ANKRD40, FRMD6, IRAK1, SBF1, PRMT1, ADAM19, PRKAR2A, SH3BP5L, LIMA1, ATXN1L, RSL24D1, RNF26, STAT3, ZNRF3, RASD1, NDOR1, SYS1, MRTFA, NUDC,
ANKRD42, LIMD2, SPCS1, MYADM, USP31, SON, NIPBL, PIGQ, PARD6B, NEDD8, NDST1, MYL6, EFHD2, AKT2, MFN1, MESD, SCAMP5, ECE1, WDR37, CLDN5, MAPK8IP3, DIXDC1, HEG1, WIPF2, AGRN,
GPRC5A, CLCN5, GPR173, PCDHGA10, SERPINB9, TMOD2, SYNGR2, AP3S2, RNF103-CHMP3, OSBPL5, WDR36, CRK, SLC6A9, MOB3B, INF2, AL441992.2, FAM53C, AC012213.5, RNF141, ARID1B, GGA3, CAMK2B, SLC6A17, PPP2R5B, STK40,
LGI3, COL9A3, SZRD1, ARMC5, ZNF621, CAPRIN2, GRK6, MAVS, PCDHGB5, JPT2, SRPK2, TYRO3, TBC1D9B, EXOC8, ICAM1, GLI2, SLC7A6OS, KIAA1671, PPIF, KDM5A, LMLN, CMTM3, AC114490.1, TTLL7, ST8SIA4,
FOXRED1, CCDC92, TGM2, STYX, MBD3, ZDHHC16, NIPAL1, UAP1L1, PFKFB2, ANGEL2, WDR7, GMEB2, JARID2, ACADVL, YRDC, RIMS4, PEX14, MARCHF6, IFFO2, KCTD12, FKBP1C, PIAS2, FDXR, RELA, STK4,
UBA52, SLF2, TMEM97, TNFRSF21, ACP1, RNF4, CC2D1A, PDE4DIP, GNPNAT1, SNW1, CLTC, SUDS3, TRAF1, AR, DUSP18, FAM168A, UBFD1, SMURF1, C1orf226, TNRC18, ENDOG, CDK5RAP1, BLOC1S3, AAAS, NANP,
ATG13, PWP1, UCP2, IL24, ARID5B, CLMN, ENAH, LZTS3, AC106886.5, MAFG, KIF1B, PCDHGB2, ALPL, ARHGAP23, LMO7, SETD2, ZCCHC24, CLDND1, MTR, RETSAT, RAB3D, PRR14L, MLLT3, ANPEP, ABHD14B,
POFUT1, MDM4, PPARD, QKI, SDCBP, GPATCH2L, FADS1, SENP5, TAGLN, ASPNAT, ALDH5A1, PPARGC1B, ZNRF1, RAD1, DNMT3A, UBA1, AC046185.1, ALDH6A1, IQGAP1, USP37, GRHL2, FSAF1, NFKB1, CTDSPL2, DDX11,
SFT2D2, MPI, RERE, MED22, H2AZ2, SOAT1, NUTF2, ZMIZ1, WIPI2, DNAAF9, HNRNPA2B1, TGS1, ITGA1, CHMP4B, HGSNAT, RNF115, ZNF280B, AHNAK2, TIMM13, PRRC2C, DUSP22, ACTR8, TTC5, FBRSL1, SMARCC2,
UBIAD1, PSMF1, ATXN2L, NECTIN1, TNKS2, S100A6, E2F7, PDF, SAMHD1, SLC43A3, C21orf91, WDR18, TCAP, EEFSEC, SPG11, EME2, SORT1, LIX1L, RC3H1, C19orf25, PLEKHA2, AMER1, ZNF768, ZMIZ2, ESPL1,
TOB2, ZNF543, PDLIM5, ZSCAN22, CHGA, SEMA4D, ALPK3, IGF1R, CCDC85C, ZNF609, GAB2, NUMB, SEC16A, SERINC1, LATS1, MRPS25, ZYG11B, PCDH1, NSG2, PCDHGB1, ERC1, PEA15, CTSS, SLC35F6, MAX,
RBM38, PTPMT1, PTPRN, PTTG1IP, ATG9A, ZNF436, AC068946.2, NBEA, TRAF3, SYN1, RICTOR, GPR180, TMED8, SLC26A1, AC005520.1, NPRL3, TVP23B, PCDHGB7, PBX3, HNRNPU, DDI2, CBR1, NUP62, NPTXR, APH1A,
TNFAIP2, HDGF, PCDHGA6, NR4A1, WDFY1, NCLN, LASP1, RPE, MYL12B, VMAC, SRRM4, ZNF460, PAK1, TRIM28, TIMM10B, FGF1, FAM107A, ONECUT3, GDE1, ERBB2, PLCB1, STRADA, RFLNB, CNOT2, CEP44,
AC027796.3, ATMIN, SLU7, AGPAT3, CNOT12, CNNM1, GTPBP2, CHERP, DNAJB12, SF3A3, TXLNA, DGKE, PLEKHO2, TRIM29, UBR4, CUX1, SYNGR3, KIF21B, PPP1R26, GCN1, ZMYM6, MEX3C, PKDCC, SRCAP, MPZL1,
RAB3B, CLN6, SPAG9, DHCR24, PTPA, TIMCC, ARRDC3, PCDHGA1, ZBTB20, NID1, TMEM41B, RBFOX1, TSR2, TXLNG, MIGA1, EHD2, MCRIP2, SETD1A, PCDHGB4, COPS7B, TPD52L2, BARX2, B4GALT2, C6orf132, ARHGAP5,
ZBTB44, PTPN3, FER, AL031708.1, SIAE, PAFAH2, HSPB6, ARID3B, MAU2, CLPB, SOBP, STK38, B3GLCT, CRAMP1, VAMP2, PCDHGA12, HSD17B10, GSE1, IGFBP4, GRB2, NSD2, CELF1, MYL7, RNF40, UHMK1,
SEPHS2, CLUH, UNC5B, DTD2, CABLES1, PDK1, TEAD3, PTPRF, UQCRC1, TRIM14, STOM, REXO1, C1QTNF6, REEP3, TMT1A, DUSP7, BCL7C, PUDP, DHFR, MACF1, GTF2H3, EEIG1, E2F2, CLU, SUMF2,
GGA2, TBC1D16, RPS6KB2, RPS6KA3, TMED3, TMEM192, RFFL, CD2BP2, FPGS, ZNF618, XPO4, DAB2IP, SNAPC3, RIMS3, FBXO31, CCDC117, RSKR, XIRP1, NRIP3, PFDN1, FBXO33, ADAP1, PCDHGC4, YIPF4, ICMT,
TNFRSF13C, FAM3A, TMEM245, RHOT1, B3GALT6, CDH1, CHRNB2, EIF2AK1, CHD8, TFRC, RARG, TAB1, GTF2F1, MFAP3, ANKRD17, CYFIP2, STRAP, SLC29A2, ENG, PCDHGB3, WASF2, LIMD1, CREBBP, UNC5A, ITGA5,
C1RL, PCDHGA3, ADO, SORBS2, TNS1, SH2B3, MAML1, DNM2, CREB3L1, FAM43A, PHACTR2, FADD, MAP3K3, G3BP1, THSD4, SPCS3, SUGT1, KLHL18, EPB41, SF3A2, CDK5R1, IGFBP5, GABARAP, ANKRD52, HNRNPH1,
NINJ1, PJA2, MED13, SLC7A2, GOPC, CDC6, NKTR, DDX55, HSPB7, ZDHHC8, NCAPD3, GSTCD, POLR2D, CREBL2, ADCY1, NME4, NUP153, IGF2BP3, BTBD9, MRPL42, HS6ST1, KCTD20, SV2B, MLXIP, PCBP4,
ARID3A, PARP14, TNS2, SLC25A10, TET3, WNK1, BTBD2, PRKAB2, CELSR2, BAHD1, RPS19, APBB1, ELAVL1, NAP1L4, TBC1D20, PPM1A, BMPR2, RNF44, KDELR1, NUP155, MAFF, SDE2, CALM3, RABEP1, TENT4A,
ATXN7L3B, STUB1, VPS53, SH3BP2, MAP1S, TSC22D3, DLG5, CDK16, PTCH1, WDR77, MED29, BX255925.3, ITGA2, LDOC1, CBX5, NRARP, PTGFRN, RABL6, CIRBP, TFCP2L1, SS18L2, CSNK1G2, CHST9, MYBL2, SRRM1
